S100P
Homo sapiens, Harmonizome dataset Pathway Commons Protein-Protein Interactions

S100 calcium binding protein P. The protein encoded by this gene is a member of the S100 family of proteins containing 2 EF-hand calcium-binding motifs. S100 proteins are localized in the cytoplasm and/or nucleus of a wide range of cells, and involved in the regulation of a number of cellular processes such as cell cycle progression and differentiation. S100 genes include at least 13 members which are located as a cluster on chromosome 1q21; however, this gene is located at 4p16. This protein, in addition to binding Ca2+, also binds Zn2+ and Mg2+. This protein may play a role in the etiology of prostate cancer. [provided by RefSeq, Jul 2008] (NCBI Entrez Gene Database, 6286)

Link: http://www.ncbi.nlm.nih.gov/gene/6286
Set type: interacting protein
Association: protein-protein associations from low-throughput or high-throughput protein-protein interaction data
Measurement: association by data aggregation

Genes (19):
- AGER (advanced glycosylation end-product specific receptor)
- BAG3 (BAG cochaperone 3)
- CACYBP (calcyclin binding protein)
- EZR (ezrin)
- IGBP1 (immunoglobulin binding protein 1)
- LRRC45 (leucine rich repeat containing 45)
- MOK (MOK protein kinase)
- MYH9 (myosin heavy chain 9)
- PPM1G (protein phosphatase, Mg2+/Mn2+ dependent 1G)
- PSMD4 (proteasome 26S subunit ubiquitin receptor, non-ATPase 4)
- S100A1 (S100 calcium binding protein A1)
- S100A2 (S100 calcium binding protein A2)
- S100A4 (S100 calcium binding protein A4)
- S100Z (S100 calcium binding protein Z)
- SNRPF (small nuclear ribonucleoprotein polypeptide F)
- STUB1 (STIP1 homology and U-box containing protein 1)
- SUGT1 (SGT1 assembly cochaperone of MIS12 kinetochore complex)
- TERF2IP (TERF2 interacting protein)
- UBC (ubiquitin C)
